positive regulation of angiotensin-activated signaling pathway
Mus musculus, Gene Ontology annotations

Any process that activates or increases the frequency, rate or extent of the angiotensin-activated signaling pathway.

Identifier: GO:0110063
Parent terms: is a positive regulation of G protein-coupled receptor signaling pathway; is a regulation of angiotensin-activated signaling pathway
Regulates: positively regulates angiotensin-activated signaling pathway
Aspect: biological process
Evidence codes: ISO sequence orthology

Genes annotated directly (3):
- Agt (angiotensinogen): acts upstream of or within, ISO
- Prkca (protein kinase C, alpha): involved in, ISO
- Ppp3ca (protein phosphatase 3, catalytic subunit, alpha isoform): acts upstream of or within, ISO
